Organism: Homo sapiens
Source: DSigDB
Evidence: ChEMBL activity

Targets (1):
- EZH2 (enhancer of zeste 2 polycomb repressive complex 2 subunit)

Compound: GSK343
